Gene set: PMC2629585 F7
Species: Homo sapiens
Database: Enrichr library PFOCR Pathways 2023
Study: PMC2629585
Set type: genes read from a pathway figure of a published paper
Resource: https://pfocr.wikipathways.org/

Genes (10):
- C1R (complement C1r)
- C1RA
- C1RB
- C1S (complement C1s)
- C1S1
- C1S2
- C2 (complement C2)
- C3 (complement C3)
- CRP (C-reactive protein)
- MASP2 (MBL associated serine protease 2)
